# response to immobilization stress

Organism: Sus scrofa
Source: Gene Ontology annotations
Aspect: biological process
Evidence codes: ISS sequence or structural similarity

Any process that results in a change in state or activity of a cell or an organism (in terms of movement, secretion, enzyme production, gene expression, etc.) as a result of being rendered immobile.

Genes annotated directly (1):
- LRP11 (LDL receptor related protein 11): involved in, ISS (occurs in amygdala)

Identifier: GO:0035902
Synonyms: response to immobilisation stress
Parent terms: is a response to stress
